# METTL25

Organism: Homo sapiens
Source: miEAA, miRTarBase mature

microRNAs (2):
hsa-let-7c-5p, hsa-miR-128-3p
